Organism: Homo sapiens
Source: DSigDB
Evidence: PubChem bioassay activity

Targets (7):
- AHR (aryl hydrocarbon receptor): Potency 6.6824 uM; AhR Potency (uM) 12.3481 uM; Potency 13.3332 uM; AhR Potency (uM) 19.5704 uM
- AR (androgen receptor): Potency 2.1314 uM; Potency 8.4127 uM; Potency 21.3138 uM; Ratio Potency (uM) 21.3138 uM
- CYP19A1 (cytochrome P450 family 19 subfamily A member 1): Potency 5.9557 uM; Potency 29.8493 uM
- ESR1 (estrogen receptor 1): Potency 2.3914 uM; Ratio Potency (uM) 3.37801 uM; ER Potency (uM) 6.43084 uM; Potency 6.6824 uM
- NR3C1 (nuclear receptor subfamily 3 group C member 1)
- TDP1 (tyrosyl-DNA phosphodiesterase 1): Potency 1.0593 uM; Potency 1.1886 uM; Potency 14.9631 uM
- VDR (vitamin D receptor): Potency 35.4813 uM

Compound: DESERPIDINE
